GO term: 3'(2'),5'-bisphosphate nucleotidase activity
Species: Drosophila melanogaster
Database: Gene Ontology annotations
Description: Catalysis of the reaction: adenosine 3',5'-bisphosphate + H2O = adenosine 5'-phosphate + phosphate.
Identifier: GO:0008441
Synonyms: 3'(2'),5' bisphosphate nucleotidase activity
Parent terms: is a nucleotidase activity
Aspect: molecular function
Evidence codes: IBA biological aspect of ancestor; IEA electronic annotation

Genes annotated directly (1):
- CG7789 (uncharacterized protein): enables, IEA; IBA
